KLF9 (KLF transcription factor 9)
Homo sapiens, TransmiR v3, ChIP-seq

Level 1: binding at a predicted promoter (152):
hsa-mir-101-1, hsa-mir-10392, hsa-mir-10397, hsa-mir-10400, hsa-mir-10523, hsa-mir-106b, hsa-mir-107, hsa-mir-11401, hsa-mir-1179, hsa-mir-1183, hsa-mir-12114, hsa-mir-12121, hsa-mir-12122, hsa-mir-12127, hsa-mir-12128, hsa-mir-12136, hsa-mir-1228, hsa-mir-1268b, hsa-mir-1271, hsa-mir-1276, hsa-mir-1284, hsa-mir-1296, hsa-mir-1302-3, hsa-mir-1302-5, hsa-mir-141,
hsa-mir-1538, hsa-mir-197, hsa-mir-200c, hsa-mir-203b, hsa-mir-21, hsa-mir-219a-1, hsa-mir-23b, hsa-mir-24-1, hsa-mir-25, hsa-mir-27b, hsa-mir-28, hsa-mir-3134, hsa-mir-3137, hsa-mir-3138, hsa-mir-3143, hsa-mir-3161, hsa-mir-3178, hsa-mir-3180-1, hsa-mir-3180-2, hsa-mir-3180-3, hsa-mir-3185, hsa-mir-3195, hsa-mir-3202-1, hsa-mir-335, hsa-mir-340,
hsa-mir-342, hsa-mir-345, hsa-mir-3661, hsa-mir-3671, hsa-mir-3680-2, hsa-mir-3692, hsa-mir-3912, hsa-mir-3913-1, hsa-mir-3913-2, hsa-mir-3917, hsa-mir-3928, hsa-mir-3939, hsa-mir-4285, hsa-mir-4308, hsa-mir-4323, hsa-mir-4442, hsa-mir-4477a, hsa-mir-4486, hsa-mir-4492, hsa-mir-4513, hsa-mir-4514, hsa-mir-4515, hsa-mir-4516, hsa-mir-4520-2, hsa-mir-4521,
hsa-mir-4522, hsa-mir-4530, hsa-mir-4638, hsa-mir-4647, hsa-mir-4655, hsa-mir-4660, hsa-mir-4669, hsa-mir-4680, hsa-mir-4710, hsa-mir-4714, hsa-mir-4721, hsa-mir-4737, hsa-mir-4755, hsa-mir-4757, hsa-mir-4761, hsa-mir-4765, hsa-mir-4784, hsa-mir-4793, hsa-mir-4800, hsa-mir-5004, hsa-mir-5194, hsa-mir-548ac, hsa-mir-548e, hsa-mir-550a-2, hsa-mir-551a,
hsa-mir-563, hsa-mir-564, hsa-mir-5687, hsa-mir-5690, hsa-mir-5787, hsa-mir-591, hsa-mir-597, hsa-mir-604, hsa-mir-6080, hsa-mir-6081, hsa-mir-6129, hsa-mir-616, hsa-mir-626, hsa-mir-628, hsa-mir-639, hsa-mir-6501, hsa-mir-6504, hsa-mir-6505, hsa-mir-6508, hsa-mir-6511a-2, hsa-mir-6516, hsa-mir-661, hsa-mir-6726, hsa-mir-6736, hsa-mir-6770-2,
hsa-mir-6773, hsa-mir-6787, hsa-mir-6825, hsa-mir-6829, hsa-mir-6871, hsa-mir-6883, hsa-mir-6886, hsa-mir-6887, hsa-mir-6892, hsa-mir-7-1, hsa-mir-7-2, hsa-mir-7-3, hsa-mir-7110, hsa-mir-7161, hsa-mir-760, hsa-mir-769, hsa-mir-7854, hsa-mir-7974, hsa-mir-7976, hsa-mir-8059, hsa-mir-8085, hsa-mir-93, hsa-mir-938, hsa-mir-943, hsa-mir-9718,
hsa-mir-9898, hsa-mir-9899

Level 2: binding at a promoter supported by high-throughput data (204):
hsa-mir-3659, hsa-mir-4651, hsa-mir-6746, hsa-mir-1303, hsa-mir-149, hsa-mir-6850, hsa-mir-4667, hsa-mir-7107, hsa-mir-7703, hsa-mir-744, hsa-mir-554, hsa-mir-1293, hsa-mir-4633, hsa-mir-630, hsa-mir-4665, hsa-mir-3192, hsa-mir-550a-3, hsa-mir-598, hsa-mir-761, hsa-mir-484, hsa-mir-5189, hsa-mir-6776, hsa-mir-301a, hsa-mir-933, hsa-mir-2276,
hsa-mir-3691, hsa-mir-632, hsa-mir-3926-1, hsa-mir-6506, hsa-mir-3657, hsa-mir-1236, hsa-mir-4306, hsa-mir-499a, hsa-mir-4749, hsa-mir-5706, hsa-mir-548aw, hsa-mir-3677, hsa-mir-6719, hsa-mir-4668, hsa-mir-6767, hsa-mir-6854, hsa-mir-4782, hsa-mir-3909, hsa-mir-6515, hsa-mir-365a, hsa-mir-4485, hsa-mir-182, hsa-mir-3115, hsa-mir-548n, hsa-mir-762,
hsa-mir-6799, hsa-mir-6797, hsa-mir-6768, hsa-mir-30c-1, hsa-mir-6831, hsa-mir-1181, hsa-mir-5088, hsa-mir-1915, hsa-mir-3680-1, hsa-mir-877, hsa-mir-6727, hsa-mir-548h-3, hsa-mir-3064, hsa-mir-1281, hsa-mir-3944, hsa-mir-4658, hsa-mir-1289-1, hsa-mir-450a-2, hsa-mir-4459, hsa-mir-96, hsa-mir-4730, hsa-mir-766, hsa-mir-4640, hsa-mir-3132, hsa-mir-4762,
hsa-mir-4329, hsa-mir-6802, hsa-mir-1343, hsa-mir-6759, hsa-mir-7150, hsa-mir-6893, hsa-mir-4646, hsa-mir-4750, hsa-mir-203a, hsa-mir-3653, hsa-mir-1180, hsa-mir-4999, hsa-mir-6866, hsa-mir-454, hsa-mir-6804, hsa-mir-6789, hsa-mir-6751, hsa-mir-3121, hsa-mir-4504, hsa-mir-450a-1, hsa-mir-614, hsa-mir-648, hsa-mir-621, hsa-mir-6836, hsa-mir-6785,
hsa-mir-4258, hsa-mir-6895, hsa-mir-6861, hsa-mir-3150a, hsa-mir-6732, hsa-mir-4775, hsa-mir-635, hsa-mir-6875, hsa-mir-6734, hsa-mir-581, hsa-mir-1913, hsa-mir-3181, hsa-mir-636, hsa-mir-6775, hsa-mir-7109, hsa-mir-30e, hsa-mir-647, hsa-mir-601, hsa-mir-6511a-1, hsa-mir-6832, hsa-mir-569, hsa-mir-503, hsa-mir-2909, hsa-mir-2277, hsa-mir-183,
hsa-mir-542, hsa-mir-148a, hsa-mir-151a, hsa-mir-664b, hsa-mir-6823, hsa-mir-2278, hsa-mir-3157, hsa-mir-4657, hsa-mir-4469, hsa-mir-7106, hsa-mir-6743, hsa-mir-6872, hsa-mir-324, hsa-mir-191, hsa-mir-586, hsa-mir-6818, hsa-mir-1182, hsa-mir-6514, hsa-mir-8077, hsa-mir-4436b-1, hsa-mir-6803, hsa-mir-1278, hsa-mir-940, hsa-mir-3165, hsa-mir-4511,
hsa-mir-3163, hsa-mir-1227, hsa-mir-4690, hsa-mir-424, hsa-mir-5695, hsa-mir-6742, hsa-mir-6754, hsa-mir-193b, hsa-mir-6894, hsa-mir-4512, hsa-mir-6814, hsa-mir-6843, hsa-mir-33a, hsa-mir-548d-1, hsa-mir-425, hsa-mir-588, hsa-mir-1322, hsa-mir-6770-3, hsa-mir-6770-1, hsa-mir-4639, hsa-mir-3177, hsa-mir-26a-2, hsa-mir-6728, hsa-mir-6856, hsa-mir-548ar,
hsa-mir-378d-2, hsa-mir-548k, hsa-mir-5697, hsa-mir-942, hsa-mir-3652, hsa-mir-320a, hsa-mir-6798, hsa-mir-4519, hsa-mir-3179-1, hsa-mir-22, hsa-mir-1914, hsa-mir-330, hsa-mir-6810, hsa-mir-4688, hsa-mir-4741, hsa-mir-95, hsa-mir-6780b, hsa-mir-550a-1, hsa-mir-4700, hsa-mir-640, hsa-mir-5585, hsa-mir-103a-2, hsa-mir-26a-1, hsa-mir-5047, hsa-mir-5187,
hsa-mir-3179-4, hsa-mir-6747, hsa-mir-6868, hsa-mir-450b
